Organism: Mus musculus
Source: DIANA-TarBase v9

Targets supported by HITS-CLIP (1):
- Sik1 (salt inducible kinase 1)

microRNA: mmu-miR-7220-3p
